microRNA set: histone deacetylase activity (GO:0004407)
Species: Rattus norvegicus
Database: miEAA, GO Annotations indirect mature

microRNAs (6):
rno-miR-138-5p, rno-miR-140-5p, rno-miR-200a-3p, rno-miR-34a-5p, rno-miR-93-5p, rno-miR-9a-5p
